Compound: GW693481X
Species: Homo sapiens
Database: Probes & Drugs

Targets (8):
- ACVR1B (activin A receptor type 1B): inhibitor; biochemical pActivity 7.72
- CSNK1D (casein kinase 1 delta): inhibitor; biochemical pActivity 5.85
- NQO1 (NAD(P)H quinone dehydrogenase 1): inhibitor; biochemical pActivity 5.73
- PRKD2 (protein kinase D2): inhibitor; biochemical pActivity 5.68
- PRKD3 (protein kinase D3): inhibitor; biochemical pActivity 5.73
- RIPK2 (receptor interacting serine/threonine kinase 2): inhibitor; biochemical pActivity 6.14
- TGFBR1 (transforming growth factor beta receptor 1): inhibitor; biochemical pActivity 7.8; cellular pActivity 7.31
- TGFBR2 (transforming growth factor beta receptor 2): inhibitor; biochemical pActivity 5.92
